Organism: Homo sapiens
Source: CellMarker 2.0
Tissue: Liver
Condition: normal

Marker genes (4):
- ASCL1 (achaete-scute family bHLH transcription factor 1): experiment (PMID 35440614)
- APOH (apolipoprotein H): experiment (PMID 35440614)
- SPINK1 (serine peptidase inhibitor Kazal type 1): experiment (PMID 35440614)
- FRZB (frizzled related protein): experiment (PMID 35440614)

Cell type: Epsilon cell, Liver
Cell Ontology: CL:0002311
Papers: Generation of human islet cell type-specific identity genesets. Nature communications 2022 (PMID 35440614)
